mammillothalamic axonal tract development
Xenopus laevis, Gene Ontology annotations

The progression of the mammillothalamic axonal tract, from its formation to the mature structure. The mammillothalamic tract is the collection of axons that connects the two major subdivisions of the diencephalon (hypothalamus and thalamus) and closes the diencephalic circuit.

Identifier: GO:0061374
Parent terms: is a animal gross anatomical part developmental process; part of mammillary axonal complex development
Aspect: biological process
Evidence codes: ISS sequence or structural similarity

Genes annotated directly (1):
- foxb1.S (forkhead box B1 S homeolog): acts upstream of or within, ISS
